Gene set: neuroleptic
Species: Homo sapiens
Database: Harmonizome dataset GeneRIF Biological Term Annotations
Set type: biological term
Association: gene-biological term associations from literature-supported statements describing functions of genes
Measurement: association by literature curation

Genes (9):
- ANKK1 (ankyrin repeat and kinase domain containing 1)
- CYP2D6 (cytochrome P450 family 2 subfamily D member 6 (gene/pseudogene))
- CYP3A5 (cytochrome P450 family 3 subfamily A member 5)
- DBH (dopamine beta-hydroxylase)
- DPP6 (dipeptidyl peptidase like 6)
- DRD2 (dopamine receptor D2)
- DRD3 (dopamine receptor D3)
- HTR3A (5-hydroxytryptamine receptor 3A)
- RYR1 (ryanodine receptor 1)
